Transcription factor: ELF1 (E74 like ETS transcription factor 1)
Organism: Homo sapiens
Source: TFLink, small- and large-scale evidence (part 2 of 5)

Targets, continued:
ZNF83, ZCCHC10, DIO3, PI16, EML6, RIMS2, CHPF2, RAMAC, PLAC1, FAT4, RETREG3, ZNF705EP, USP28, RBP5, PCED1A, TTLL5, SAA1, TFAP2E, MCL1, EIF3H, SLU7, IFRD2, PHF20, JUN, PAH,
TLCD3B, SACK1D, MDH1, PALB2, NRP2, PLS1, TBX2, GMPR, FUZ, PRSS41, TELO2, PTF1A, GLCCI1, SRSF11, ZBTB17, GAREM2, B3GNT9, ENTR1, TMEM202, DGAT2, GMFB, ZNF316, VPS4A, BFAR, TRIB1,
CYP27B1, TCIM, SLC7A4, C14orf93, NXF1, TRAV36DV7, NPC2, TAS2R14, LMX1B, GREB1L, DOT1L, KREMEN2, ZCCHC14, SPATC1, COPRS, SPOCK2, G3BP1, MFSD6L, FABP6, ST6GAL2, U2AF1, FBXL2, LTB4R, DDX41, AEN,
CNIH4, CMTR1, C1QTNF12, IGHMBP2, DCTN5, EIF4E2, IL27, RETSAT, BROX, TMEM269, SACK1H, RAP1GDS1, UBR2, PCSK1N, ZNF467, SP9, PIK3R4, CD6, KPNA3, SNX2, ADTRP, SUCLG2, PTMA, PANK2, VSX2,
ESCO2, PHACTR2, VNN1, CDC5L, SNN, ABITRAM, MCM5, DDX50, RAD54L2, TPD52, FBXO34, CGAS, TFG, SCRN2, LRG1, FNDC3A, MRFAP1, ZNF136, CFAP97D2, POLDIP2, SIM1, DMGDH, TPPP3, SMYD3, RAD51AP2,
ACACB, ZNF682, ADRM1, ARHGAP23, CEP290, CLDN16, YIPF7, MAP3K19, VPS50, KRT2, CCDC194, TMEM60, ATM, GPR15, PTTG2, RRAGC, BLVRA, GIGYF2, CX3CL1, BOLA3, TTC19, ZNF350, PCGF1, GMPPA, CYBA,
MAGEH1, RORC, GABRE, CAPRIN2, SZRD1, SIGLEC10, GDF6, EIF5, ANGPTL2, HSD17B10, MYO7A, LIMD1, ANKRD11, SLC19A2, DLD, CORIN, PLS3, SVEP1, TEX14, GFRA2, TRIM15, THEM4, WAPL, FDX2, KCP,
APOL6, CCDC14, TMEM14A, CLDN14, CREBL2, GNB5, AMOTL1, CTXND1, RASSF2, HAMP, LSM4, FOXL2, ABCB7, ZNF451, CCNYL1, PDE10A, TDRD15, FUCA1, TOR2A, PRRC2C, MND1, NAALAD2, SH2B1, RBM27, CENPL,
CDIP1, PROK2, ZDHHC15, PLCB2, CGREF1, MDFI, NEK10, ARNT, SLC9A6, ZIC4, SFTPC, FASTKD3, ENOX1, IRX3, ZP3, ZBTB5, TRDJ1, APOBEC3H, FAM43B, MTRF1L, GRN, FAM187A, SLC39A6, NFYC, FNDC7,
DNAJA4, RGS16, SPTBN5, CASP5, AQP11, KRR1, EID3, CXADR, LRRD1, NIT1, FAM20A, METTL15, MRGPRG, ZNF416, MED30, H2BC4, DUSP12, TCP11L1, THAP3, C20orf202, DNAJC8, C11orf16, SCN4B, NF1, TNF,
TCAP, ZNF716, ACTL6B, UCHL1, ZNF708, GEMIN5, RNF20, POLR3F, LIG1, MYLIP, MTHFSD, HCFC1R1, SMARCAD1, BRCC3, RSPH14, LMX1A, GPR139, VRK3, IL6ST, ENDOG, ZNF211, RNF10, SLC2A11, ALG12, SCAPER,
BICD1, ME3, RNPC3, ISG20L2, RBM10, UBE2Q1, CAMK1D, IL13RA2, ACVR2B, TRIM28, SLC25A12, DHX32, SERTAD4, NUP35, TPGS1, USP4, USP19, FGD4, RPS6KA5, RAB44, CCDC97, CRADD, ATPAF1, UBE2F, COBL,
NCDN, ZNF616, TRIM29, CRKL, LAMC1, KDSR, ZNF71, GOLPH3L, VSIG10L, MT-ND1, AMPD1, FAM131B, ZNF189, GRAMD1A, CEMIP, E2F7, PER1, ZNF257, EXOC1, ARMH3, PLOD3, PDCD7, TMEM220, PEX5, CXCL16,
CEACAM19, ZNF333, CLHC1, PGAP3, YJU2, RITA1, ZNF473, PSMA1, CYTH2, MOAP1, PCDHA10, FANK1, DSCC1, ENTREP2, AGT, CYP2D6, VAMP8, RASA1, PLOD2, RNFT1, SLC22A11, GPR148, HEPACAM2, SEPTIN2, YKT6,
KIAA2012, RGS3, KIF3B, UGP2, ZNF138, SLC52A2, SLPI, CEP68, CENPN, ZMYM1, MCOLN2, CHD6, SCML2, NUAK2, ABL2, INTS7, SNRPB2, TIMM44, CDADC1, ABHD8, SLC38A5, COMMD8, TNFSF9, HS3ST5, ADAM9,
NAT16, SLC39A8, IQUB, SCHIP1, ASIC1, MAFK, DHPS, MMAB, CPSF2, AGPS, TMEM271, LAMA2, ARIH2, FZR1, RHOD, HOXC6, ZNF563, S100A3, AAR2, EDEM1, RASGRP1, NAPEPLD, LZTR1, SHARPIN, STKLD1,
FAM3C, MAMSTR, PES1, ADAM30, MORN2, ITGA6, NDOR1, ZNF777, SDR42E1, RNF7, AIG1, APEX2, NLGN1, ADCY4, REV1, FJX1, TARS3, HINT3, CACYBP, MRPL1, MYO1B, SLC25A42, PSME4, RASL11A, RAB8B,
MSTO1, MICALL1, CAMSAP3, TNK2, LEPROTL1, CATSPERD, TMEM45A, UFM1, CDH10, ATAD3C, USP31, KIDINS220, PNISR, ZNF319, BAIAP3, PIP5KL1, STIMATE-MUSTN1, ASPHD2, ATF4, GPRIN2, BTG2, RSRC1, ID3, SFXN1, EPS8L2,
DARS1, ME2, SUV39H1, C1QBP, AP2A2, ATP1B2, CA7, CD151, GAD1, TIMM8A, SCARA3, SEL1L2, RPS23, ZNF185, YARS1, SMAD5, TRAV8-7, HOOK2, ADAMTS6, UGT1A5, TP73, HTR2A, NDUFB9, ZNRF2, FAHD1,
SLC38A11, CLCN2, GNAI2, TMEM201, MFRP, CR1, LOXL4, TMEM86B, TBCC, USE1, CCDC142, RPL10, CYB561D1, DRAXIN, TRGV9, ATCAY, EIF1B, TMEM120B, NPRL2, IGHV1-18, GLG1, CROT, LYRM2, RUNX1T1, NXPH4,
PTPRO, STX17, TMEM145, INCA1, UGT1A10, EPHA4, ATXN1, ITGAX, ABAT, UXT, AZIN2, LGALS9, TRAIP, ETFDH, NCF4, BDKRB2, TDRD5, ZFHX4, SLC22A4, DERA, H2BC21, GOLIM4, C8G, SUPT4H1, B3GALNT2,
FABP3, TCF7L2, SAXO5, ZMIZ1, TFPT, MRPS22, HECW1, RASIP1, PROSER2, DUS2, SLC25A53, ZNF606, PYDC1, PARP10, CABP5, IMMP2L, BORCS7-ASMT, SGPL1, CHMP3, AK1, ADGB, CRYAB, PRICKLE4, GPR157, BUB1,
CFAP57, FIZ1, USB1, ZNF618, VOPP1, TUB, NHP2, ZNF3, ATRN, MPHOSPH9, TGFA, IGDCC3, SIX6, PDAP1, SMIM12, VGLL1, KLHDC4, UFL1, ANKRD55, RNF216, PPFIA3, KCNH6, ATG2B, UPRT, ZNF324,
NAA10, TCEA2, TAGLN, TAX1BP3, TMX2, SLC24A1, SH3PXD2A, ADM, FAM86B1, NIPSNAP3B, DNAJC6, MAF, NBPF26, MAOA, TTC1, ALK, C21orf58, PAK2, UBXN6, HMGB1, GSTCD, TRGV1, XPC, ADCK5, LIMCH1,
MAD1L1, SLC38A9, EMP2, PGRMC2, MXD3, CLK2, XKR5, TIPRL, USF2, ZNF443, DCLRE1C, NICN1, TCL1A, STRA6, B2M, MRTO4, NFX1, ZDHHC4, CCAR1, TMED5, YJEFN3, NDRG1, GPC6, POLR2J, TTLL8,
MCRS1, RALGAPA1, ZMYND12, KIF21A, ZHX1-C8orf76, ARPC2, PLVAP, SFT2D1, ERH, USP27X, SULT6B1, MEIS2, SLC49A4, THBS1, TRAF3, MIA2, SNRNP200, EGR3, GLB1L, RPS15A, TAF6, GSDMD, SAMD5, EDRF1, ZNF329,
COL16A1, ITGB5, NMT2, MOSPD1, ZNF34, METTL22, ACAT2, HEATR1, KIAA1328, TRIM2, EFNA1, TRIM60, ITPK1, KCNE3, ZBED1, RUNX3, DTD2, CFAP70, RHBDD3, COG7, MAPK8IP3, TBC1D30, BPNT2, CTHRC1, PPP4R2,
TDH, PPP1R10, BKGD, CORO7-PAM16, UTP6, TYW3, RPS28, GPR18, EIF3E, RAPGEF6, MYBPH, KCNJ6, VSNL1, GORASP1, SGMS2, UBQLN1, AHRR, SLC25A39, APOBEC3F, PDLIM4, ZMYM3, KATNIP, SLC6A2, TBC1D29P, ACTG1,
WTAP, ZNF850, WDFY4, CASZ1, TMEM64, ZNF266, IFT52, MSANTD3, TSPAN4, LONP1, GOLGA7, ZNF404, PTPN13, TAF1D, DEFB123, PTPRJ, NRBP1, KRT86, TSLIG3A, RNF222, MAP4K5, SRP68, KBTBD7, AMMECR1L, FANCD2,
ZNF598, SH3BGRL, AP5M1, PAX5, ENGASE, ZNF586, RASSF3, ASCC3, TMEM38A, PROB1, PYM1, SPRR2D, STC2, CALCOCO2, GSN, PRR19, ABLIM3, FXYD1, UIMC1, DRG1, AKT3, CCDC38, PLA2G2C, TAOK3, NEIL2,
THUMPD2, FOXA1, SLC17A5, CEP170, P2RX5, CLSPN, HEMGN, SHROOM1, OGFR, AFF1, CKB, HLA-DRB5, TNNC2, KLHL4, NIPAL4, NSL1, FTO, SLC35F3, INSM2, OPRD1, ATG2A, KLK1, NSD3, MRPS34, TOX2,
ITGA5, SEPTIN6, UBE3D, ZNF274, CCDC146, TMEM191B, FSBP, ZDHHC17, TRIOBP, PPP1R3C, C19orf73, SATB1, EEFSEC, NAB1, ADAP1, RASL10A, TBCE, MAP3K5, METAP2, SUMF1, ZNF625, LRRC75A, SDE2, SS18, OAZ1,
SHISA3, WDR7, GPR83, SLTM, ADH5, ATAD1, KAZN, NOP16, SFMBT2, APLNR, KCNMB3, KRAS, TNFAIP8, INVS, KCNC3, MED4, TVP23B, H3-3A, HELLS, LTN1, TMEM131L, RNF180, ZNF829, CFH, SLC39A3,
SOD1, CAPN12, KCNJ5, KCNK5, RASSF4, RFFL, C10orf55, UBE4A, CTU2, PLD4, ENTREP3, FRA10AC1, COL9A2, CFAP96, SEC22A, ITGA9, TRMT10C, UTP4, ZNF558, ANKRD34B, POLR2G, CARD14, TIMM22, RAB12, MYNN,
ACTN2, RPS6KB2, PABPC4, HSPBAP1, MARCHF4, NGFR, ACY3, PTBP3, GOLGA6L2, SH3BGRL2, BRMS1, VPS33A, C12orf42, CSPP1, F11R, PRAC2, ZNF418, RPS27L, ETNK2, DLGAP1, RPUSD1, CREBBP, PHF7, ALG8, GTSF1L,
PCDHAC2, ZNF763, EDIL3, ATP5F1E, LINC02961, TUT4, IL18R1, TCEAL1, PTAFR, TRMT10A, PIM3, DDAH2, TMEM233, XKR4, GART, STEAP2, GADL1, SYT15, PAK1, NOL10, ZNF296, ZNF839, TRAV13-2, STEAP3, CYB561A3,
YPEL1, TOMM5, ZNF740, DDX6, UTS2R, MFNG, MLC1, RWDD1, ACVR2A, EVX1, TMOD2, RPL28, LY96, UBQLN3, PHTF1, ERGIC3, LRRC63, TNFSF13B, EEF1E1-BLOC1S5, RGL2, C2CD5, CNTN3, NCBP2L, CDX1, MS4A14,
FRG1, DRC1, PPP1R1C, RXYLT1, TAF6L, METTL25, ROBO3, MS4A1, EPHA6, SNX31, KAT6B, WDR37, ZNF771, NCF2, BTF3, KRT16, GRM8, NR2F1, CACNG8, SF3B1, CD4, DAP, L3MBTL1, SPAG6, SH3BP5L,
TMEM168, CPT1A, SHC1, SSR1, TM4SF1, FASTKD4, CCNB3, RAC3, RAB5IF, IL16, POLR1D, WSB1, ADORA2A, CLYBL, TMEM187, RHEBL1, GALR2, NKX2-8, CFAP58, CUTC, SCAMP1, PPT1, MRPL46, CXCR3, LARP1,
CENPK, ERLIN1, HYPK, LTBP2, PDCD1LG2, RPGRIP1, FBXW9, SOBP, GOT2, CBL, IL17B, OVOL2, TBC1D16, PTPN14, KLHL29, EVPL, COMT, OTUD5, TMEM179B, MZT1, SUOX, FAM120C, POLR3K, BZW1, ASB9,
C2orf76, CSTPP1, EPHB2, TMEM245, PISD, PINX1, DYRK1A, ARSI, SSC4D, GAB2, OPTN, SLC61A1, C1GALT1C1, FSD1, RFX5, ROBO1, SOX11, NYAP2, SCD5, NR1H4, TRAK1, TLK2, RPS15, DCTN4, MTFMT,
MAGED1, CMC4, PCDHGC5, ZNF526, ZSCAN12, GSTA4, MTCL2, PARP11, TRMT1L, NECAP1, DAZAP2, TAF5, F7, ZFX, ZNF25, KRABD5, TMEM160, GPHN, OSTC, DNAAF5, RNF11, SRD5A3, LRATD1, UTP3, HNRNPA2B1,
CFAP161, ERG28, HNRNPUL2-BSCL2, LPIN2, STIM2, PRR34, UMPS, CLCNKB, TTI2, ACSS2, TFEC, CHM, ITCH, CA5A, DLG3, KAT8, MCUR1, DHX57, NRP1, CPNE4, PPP1R3G, BLOC1S1, CENPT, ZNF709, NAT14,
CEP78, BCAS3, SEPTIN4, ANKS3, B4GALT6, TTC24, MOXD1, BIVM-ERCC5, NDUFB2, FANCF, SOCS2, RAP1GAP, NUP50, FABP1, IRAK1, SPART, SALL4, SLC25A34, PCDHA12, GMDS, KCNIP4, TSNAX, PTCHD4, CFAP68, H2BC12,
RC3H1, NDE1, TNFRSF1B, SERHL2, SYT8, CDHR1, VMP1, BTBD18, KCNT1, WHRN, CLMN, SLC35B4, ZNF281, ZNF84, ARHGAP18, MED22, ZMPSTE24, MBNL1, ALLC, TGM2, NPTX2, ADD3, AP1S2, GRPEL1, PCK2,
STAU1, AFF2, PTPRE, SUN3, CSRP2, ARPC4, WRAP73, STX1B, TGFBR1, CLPSL2, TBC1D10A, FUBP3, MOB3A, ZNF106, MTRR, KDM3B, SEMA4G, RNF150, ZHX3, FAM32A, TBXT, HIVEP1, CATSPER1, BATF, TAB2,
PTPDC1, VTI1A, XRCC5, C1QC, KLHL32, ZNF764, TMEM125, NF2, WHAMM, RDM1, PALM, ETNK1, RER1, MAPK3, ATP11C, PHC3, TSC22D1, RAVER1, ZNF641, PTGES3, STRN3, CYP24A1, FAM174C, TMEM150A, DYNC1I1,
TNFRSF10C, KLHL27, ZNF574, NOX1, ICAM2, FN1, DENND2D, ZNF101, NRXN1, ATP10A, EID2B, IL6R, RBM11, LONRF3, PODXL2, ZNF689, OSBPL9, PPARGC1A, RLIG1, GINS3, CLEC10A, C1orf159, NEMP2, BBS5, P2RY8,
FBXO11, IFI6, MRPS6, KCNIP2, SAMD3, ISOC2, CCDC40, OR2B3, WDR25, CYP46A1, DNAJA3, STX4, GTPBP3, CDK17, BSND, FUCA2, FFAR2, SCGB3A1, BABAM1, NIPBL, LGALS2, MRPS25, GJB3, LYSET, CRAT,
TPT1, CACNG6, TMEM121, CERS4, ID2, ADCY7, CCDC17, RPRD1B, MAP1LC3A, ISL1, TRBJ2-7, TMEM190, ARMCX2, ATF2, ZYG11A, TUBGCP4, SLC6A11, FGD2, NCKAP5L, ERI3, UGT2A3, SPSB3, CCL22, TUBB, HINT2,
APOA5, PAPOLA, CDK9, SPPL3, NAV1, FGF20, TRAM1, DCN, TMEM116, ZNF548, NFATC3, TNFSF8, ARHGAP12, NOMO2, TUBA1C, HDGFL2, MIOX, PSMA5, STRIP1, CD14, FGL1, APOC4, NGRN, EN1, CD19,
NFATC4, ZMYND15, TRAF1, SLC1A2, CXorf66, NOL6, SLC25A51, SLC37A1, PXK, TBC1D9, PPIB, SLC33A2, LHPP, PRR16, DDX39A, RIBC2, KLF2, WNT2B, TLR6, FAM178B, FBXO16, KANSL3, HIP1, FLRT2, C17orf113,
HCN3, BHMT2, CLPX, POM121L2, IL1R2, NPPB, ARFGEF1, LHX2, GBP5, ZNG1B, GLIPR2, ZNF792, ZNF714, ASB13, C5AR2, TMEM215, PDE5A, TOMM70, MAPK13, LY75, WDR31, ARF3, CDKL4, SCARF2, MGA,
ARMH4, IL12B, TPPP, GSAP, IL34, SIDT2, NOMO1, SGK1, DMAC2L, SLC3A2, SAP30, SCX, H1-1, NUDT2, RNLS, NUP43, LAS1L, LRRC61, AP1M2, TRAJ50, FLRT3, SLC23A1, B3GNT5, YIPF4, ATG3,
RPL18A, LCP1, HHAT, RC3H2, CEACAM1, DUS4L, IFT172, ALG5, MYC, DERL3, SLC25A13, LDHA, AMZ2, CCNF, GRIA4, COA5, DUSP10, POLE2, GFRA1, BRD1, ELOVL3, TRIL, PLD6, OCRL, PATE3,
ANKRD33B, GADD45GIP1, KAZALD1, BRD2, R3HDM2, TMEM106C, FRAT1, CA1, TNFAIP1, FUOM, HEXD, CYB5R3, LMOD1, NLGN4Y, HNRNPLL, PCDH7, C6orf120, FECH, SEMA3B, TBC1D2B, H2BC11, ATXN1L, RIC8B, MID2, CHPT1,
ZNF474, PRKAR2A, TRIM11, SPDL1, FAM81B, RADX, CTDSP2, RIDA, RTCA, FLII, WAS, GABPB2, TRPV4, TAGLN2, PAX3, NUDT12, EXOC4, KCNK9, ELOVL1, HEATR5B, NUDT22, ZFP30, TANGO6, NUP107, COX16,
COA7, GJB6, B4GALT5, PLPP5, PRMT1, WWC2, GPC3, TIMM50, SASH1, PEG10, SFTA2, SIGMAR1, RRAGD, TREX2, EMG1, LRRFIP1, NET1, PEF1, CARMIL2, CD1C, WIPI2, H2BC14, SLC16A3, LEF1, SLC4A1,
TRIM27, EHMT2, SPIB, TXNRD2, KRIT1, TBCCD1, PABPC4L, P2RY11, CGB7, FOXD1, TBC1D24, GLI1, GLMP, SNX27, SLC25A47, CILP2, TYMP, ARL2BP, CNTLN, ZSCAN2, PRSS57, ERCC6L2, PPIL3, CBLC, ROCK2,
LRCH1, MUC17, RSU1, VPS36, HOXB8, PTH2, HK2, FLOT2, RSPO4, CCDC186, EXOSC1, TUBA1A, EMX2, SPAAR, EIF4E3, GRIN3A, TSPAN32, AIDA, ITPKC, OCLN, MZF1, DHX40, ARL2, RUVBL1, SMIM20,
CLDN23, DBP, DAND5, NPLOC4, TRIM7, USP40, ZNF227, ZNF562, ABCA8, HID1, RUNX1, CSMD3, PLEKHA8, OTUB1, MTERF2, TNPO1, AGER, PABIR2, FBXO5, SAAL1, TNFRSF13C, TUBB8, SPATS1, MORC4, ZNF622,
MAPDA, TRPS1, PIK3C2B, ZNF584, ACBD4, CD79B, PPP1R15A, NAT9, CHAC2, TRAV8-2, RAP1GAP2, HS2ST1, ZBTB14, HERPUD1, ZHX1, PARD6B, CDX2, TMEFF1, ARL11, IL7, NEURL2, GET1, AIM2, ADGRE2, RBM22,
KRT7, CYB5B, H1-5, MYL9, CDS2, SLC20A2, NPY, PRSS38, SLC25A37, OPTC, FZD9, SGSH, TGFB1, MAP4K1, TULP3, RASGRP2, KCNS3, PIF1, IFT70A, TAFA3, ACAD10, CD53, TMEM41A, PEX13, DCUN1D5,
TUT7, C6orf141, LYZ, CCNL1, MYH7, COCH, ZNF695, EEF1D, LTB, TOB2, PLXND1, ZNF175, ACP2, C8orf76, PRDX5, NAALADL2, APBB1IP, TECPR2, PRDM10, TMEM51, MTCP1, PRR14L, KLHL12, ZMIZ2, ZSWIM5,
PARP4, DSN1, PSMG4, RNF41, SLC35G6, LRRCC1, GPR3, EDC3, TP63, SPTBN2, UNC93B1, PLEKHM1, ZMYND10, PIGF, ANKRD16, IL11, PFDN2, CCRL2, NDUFV1, CCL2, LSM14B, ISYNA1, HECTD2, NKX2-1, CALU,
PCDH8, ANKRD49, OXSR1, MUC1, NAA11, UFC1, CIRSR, ZNF799, DDRGK1, PRR11, NDC1, PHLPP2, REEP3, ZNF665, TSPAN12, UBFD1, TONSL, INHBB, PGBD2, ARL8A, TSR1, CKAP5, NOP9, NUMBL, STAP2,
MGME1, UCN2, TRIM69, FETUB, MPPED2, SCG3, LY6K, WIPF3, ADAM23, TENM2, ANKRD6, ALCAM, NNMT, PPP1R13B, HTRA1, FBXO32, DVL1, FOXI3, DCBLD2, NOX4, LDHD, NOP53, HOXD1, QSER1, TM2D1,
GPR155, PRKRIP1, ELAPOR2, CSF2RB, SRRT, PRTFDC1, RRM2B, ACTR1A, LRRC26, BDP1, SLC45A4, MRTFB, ZNF655, SNAP91, CNOT1, SFTA3, GON4L, ZSWIM7, VCPKMT, PHLDA1, LPP, MAP3K1, SRSF3, PCDHA4, TRIM72,
ZNF525, IMMP1L, CD163L1, CC2D2A, ARVCF, POLR3H, SPATA17, TEX261, PCDH18, CCNI2, RRAS2, STX10, SHOC2, HOXB2, DDX25, HAX1, TEX13C, TPD52L1, IER2, YY1, KLHL38, SFI1, ACAP2, TENT5B, EBF2,
TMEM181, CLOCK, SNU13, PRSS48, ANKRD18A, PITHD1, TIMM9, IRF7, ZNF48, CCNB1, ZNF311, KCNN4, PDE4DIP, MYH4, ZDHHC12, PFKFB2, NUP37, SENP3-EIF4A1, ANKRD1, EXOC5, ENO3, NREP, SLC34A3, LOC645967, ARL6IP6,
LGALS12, AMMECR1, RNF187, NUP155, MKRN3, RFT1, DCP2, SLC24A4, TAF7, INO80E, CPLANE2, FBXO31, EBNA1BP2, TTC27, TRIM17, ZNF518A, TPRG1, XAB2, MAJIN, PEX3, CXCR4, RAPGEF4, TUBB4A, SYT2, AHSA2P,
GPATCH11, SHC4, CCDC57, VPS35, SLC25A10, KCNQ5, NMD3, SLC16A1, PPP1R2C, NUP58, BCAP29, TIGD7, EEF1AKMT1, MANF, NEXMIF, HAPLN1, CNOT8, AHSP, CHP2, LRRK1, DDX10, CCSER1, NPY1R, DCAKD, MORN1,
PRPF3, MMP23B, EFCAB14, POGLUT1, ARFGEF3, TRAPPC10, PPP2R2D, CUL7, CMTR2, GTF2H1, VPS41, CCDC92, METTL21A, ZNF232, CSF3R, SYT6, AFTPH, SLC66A1LP, EXOC7, MARCHF10, CXCL12, MED10, PLOD1, IGF2R, FBXO22,
GPC4, OAF, ELF1, MYO3A, NAA38, NADSYN1, C17orf58, SF3A1, CHD4, MITF, COL5A3, SHKBP1, DIXDC1, UNC80, MIEN1, ANKS1A, SERAC1, ZBTB16, PRCC, GPBP1, ZNF805, MMD, DEGS1, MSMO1, KCNQ3,
MRPS21, ATP6V1G2, APBB2, GPR161, DRD2, RBM15, PPP1R3D, RTN3, B3GALT5, PHF2, PPM1L, ERG, ASIC2, PELP1, P2RY1, CCDC15, HMGCLL1, PMFBP1, SLC11A2, TMEM43, RPS5, EME1, ZNF706, GABBR2, KTI12,
OBI1, ISLR, MYO5C, DTWD2, HGSNAT, CACNA1C, CA13, ADAM15, VPS39, DUOX1, ZNF511, PDP1, NSD1, ADGRG4, BRD3OS, EYS, NKAIN3, ZNF878, TES, FBXO38, CACNA2D3, ZNF445, HUS1, BASP1, CYP4F11,
MCCC1, SLFN13, PXN, FCN1, GGACT, SPPL2A, POGLUT3, MTX2, H2AC11, EGR1, SYNDIG1L, LIFR, JAM2, NUB1, RELN, SCN3A, CPOX, RPS6KA2, EDN1, CDC14B, CCDC42, NOL8, BCL11A, ACOT13, SYVN1,
PEX26, UNK, SCCPDH, CMC1, PLA2G2F, ANGEL2, ZNF160, SIRAL2, KIF9, PAGE1, SAMD9, TFAP2A, HOGA1, STARD13, FOXB1, SLC41A3, MAST2, EXOSC7, STK33, CERS5, FAM13B, HCN2, FOSL1, FAF2, PKIA,
ZNF626, SLC16A10, DAXX, GP1BA, KCTD1, FAM24B, SLCO4A1, MLKL, RNF126, PLPP1, PTGER4, SGO1, CDC42EP1, SLCO2A1, ZNF628, FHIP1A, POLR2C, MPHOSPH10, PHLDA3, BCHE, CASP4, CTF1, SERPINA12, GOLPH3, BHLHE22,
EPCAM, ANK3, SLCO3A1, CCDC116, SEPSECS, MIS18BP1, UBAP2, KCNN1, EREG, TECPR1, RPL18, ENSA, C22orf46P, PLAAT3, LPGAT1, ONECUT1, HDAC3, PRSS23, FNIP2, ZSWIM1, PIAS2, IGLV2-23, LRTOMT, MMP24OS, TMEM214,
SPEG, EMC8, TRIM37, NT5C, ODAD3, PPP1R14C, NDUFC2, TNFRSF6B, BCOR, RTL6, ATRNL1, GCC1, SLC36A4, LAGE3, SNRPE, GATAD1, TMEM86A, ZNF747, PGLYRP1, SLC41A1, DRC9, CTNND1, ZBED8L, OCA2, ING3,
PTPRD, GNRH2, COX14, IFT46, CYP20A1, PCDHAC1, PPFIA1, TIMM10, TYSND1, ARL6IP1, FAM50A, EBF3, POPDC3, HAUS7, SPATS2L, SPOP, FA2H, SCML1, RGS14, PALS1, MATK, PRMT6, CRY1, CACNA2D1, PXT1,
CUL2, TPM4, FGF7, BEX1, WTIP, CCDC154, TBC1D7, DPY19L1, CRPPA, CYB5D1, CCDC8, SLC10A4, NEK9, LAMA4, KCNG3, BCCIP, GLB1L2, DDHD2, LAYN, AK6, MPP3, PRSS12, AP4E1, PDIA5, ARHGAP45,
ST6GALNAC1, MYLK4, CEBPE, SNTB1, CHFR, ADGRL4, FAM227A, USP7, ZUP1, RPLP1, ACTBL2, POLK, CYFIP1, ERICH3, PYGL, MFHAS1, PPFIA4, LGALSL, USP38, MAG, LSR, CLK4, HCCS, SRA1, RPEL1,
ATF7, TMEM17, MRPL47, NABP1, MAP2K1, COL5A1, KLRG1, NFAT5, RPL7, GTF2F1, LMTK2, OSGEP, TNRC6B, TOR4A, TMPRSS9, CRIM1, HIGD2A, ST3GAL6, GRIP1, GFM2, ADA, RHOF, ZNF836, SP2, KCNG1,
MICOS13, ITIH6, ZNF79, SMARCA1, SCYL2, PDK3, SRC, TRIM68, PLEKHF2, FAM228B, SERTAD2, CCDC169, MUC21, SNRNP48, KCNN2, CD38, GFRA3, NPBWR2, BRPF3, EML4, SLC40A1, ADORA1, RRBP1, CEACAM5, GLS,
TESK2, KLRG2, LRRC70, POFUT1, FCRL6, PPP1R9B, MEOX1, CHAMP1, DENND4B, TAOK1, SRPK2, CASP10, RAD23B, RPP38, EPHX4, RAPGEFL1, NEUROD4, SLC44A2, RFPL4B, ZMAT1, PRPF31, PMAIP1, CUL4B, CYTH1, C3orf70,
RSPO1, FASTKD5, XRN1, TIPIN, LYPD2, IL10, PABPC1, PAPSS1, CES3, AMER1, KIAA1191, MYLK, PUS7, ZSCAN9, AKAP8, PNMT, UPF1, HIF1A, ARAP1, TEX48, VWA5B2, ZNF607, CCDC192, TIRAP, FCMR,
PUS1, ARL5B, THSD7B, TRAJ48, XIAP, MYL5, CLASP2, RTTN, WASL, USP15, ADIPOR1, AP1M1, SGK2, LOC730098, HAVCR1, BCL10, SNRNP25, ODAD1, IL17RB, TSSC4, RTP4, TSC1, BECN1, TOM1L1, PLCD3,
ADD1, LETMD1, ZNF442, LYAR, PRR3, CREB3L1, NUCKS1, GNG11, KIF5A, FBXO10, MOCOS, RHNO1, NIP7, NQO2, SH3BP5, C18orf54, SRBD1, ADD2, FHIP1B, PODN, TMTC3, RPS13, ACTR6, SMU1, CEBPB,
SRPX2, MAP3K21, AREG, CFAP43, B4GALT7, ICAM5, KLHDC7A, PLXDC1, ZNF680, COG1, SYNRG, ATF6B, DOK5, FMNL3, DOCK11, LZTS3, CLEC2D, LRP8, PEBP1, ZNF23, ZNF16, TRIM21, ADIPOR2, DES, MRPL45,
TIGAR, ZNF398, PPAT, NUP62CL, SKP2, NDUFA3, TAB3, LANCL1, SIRT2, YWHAZ, NWD2, WIF1, UBE2N, RXRA, AGR3, SLC44A5, GMIP, CNMD, GNA14, MYSM1, RAB37, TTC9, AP1AR, CDK20, LRRC34,
LINC03042, OOEP, LAMA3, GAS2L3, MAP4, GPR20, PKDCC, GCH1, DKKL1, KLHL35, NEK3, REEP1, HMBS, COX11, MCM3, BEX2, SLC35A2, RGS7, TRABD2A, IGHD3-9, DEPDC1, REG4, TBL3, MRPS28, TEX10,
KDM7A, HHIP, CCDC134, CARD9, MRPL34, SLC67A1, HORMAD2, PRSS35, BICRA, APPL2, NOM1, AP3S1, PCDH12, ETV3, SP8, SPIRE2, FGF9, FKSG59, ZSCAN20, TP53TG5, PLEKHA4, FOXO3, TCEAL4, ONECUT2, CNTNAP1,
CCDC24, ZFR, ELL2, ZNF600, ZNF671, CIT, SPSB4, DKC1, RSPH9, TNS2, ANO10, FER1L5, H2BC5, FRMD8, PSMD3, NUP88, DCAF12L2, POMT1, GIT2, METRN, CRIPAK, TRAPPC1, KCNS1, DDIAS, MDP1,
ANKFN1, SIGIRR, THNSL1, MYRF, DDC, RPL27A, DLX2, STT3B, SEC62, CASP2, GPC2, RABIF, EPHA2, PTGIR, DNM3, TAF9B, HHIPL1, CHKB-CPT1B, POMP, TEAD2, TRMT2B, VTN, MYEOV, ZNF713, ZNF599,
VPS51, TMEM278, DCAF4L2, CNR1, PQBP1, SIPA1L2, PWWP2A, TIMM17B, AKAP1, ZNF254, OTX1, ZC3H12D, NOC3L, RALB, TARBP1, ZNF646, CNIH3, LAMB2, SDHD, SLC25A6, SYAP1, TARS2, CANX, PHF21B, USH1G,
TIMM21, PPFIBP2, CDC25A, TXK, TRPM3, SEC61B, PRADC1, ISG15, COPS2, SRM, PPP1R1B, CBX8, MFSD1, CCP110, MATN2, IGF2BP2, HDAC4, CNIH2, ODF2L, WDFY1, CLLU1-AS1, HLA-A, NUDT8, SLC29A2, FBXO17,
GET3, RPL15, GANAB, COX7A1, LCOR, SMPD2, VEGFB, CFAP54, E4F1, TRPM7, COL18A1, H1-4, LRCH4, NTN4, TMCC1, CERS3, COPS8, KIF20A, PNMA3, ZFP28, GALNT16, ERP27, TTC16, TBC1D31, PCGF6,
PRDX4, GLP1R, E2F5, RCOR3, NFE2, PALM2AKAP2, RALYL, ZFAND4, SELENBP1, SC5D, IFNA2, NPAS2, NIT2, FBXO4, SLC35E1, STK3, ALX4, ACER2, COL4A4, CDON, DHRS1, PRSS22, OSCAR, OMA1, PAAT,
CYS1, HPS6, ADCY2, ALDH1A1, PSMB5, ZNF275, B3GAT2, LRRC4, CD70, IGKC, ASCC2, MAB21L2, EID1, KIAA0825, HRH1, MYBBP1A, STAT1, AQP3, HIVEP2, BAZ2A, IGSF10, TMBIM1, ANKRD36B, MAGOHB, ZNF433,
TP53INP2, GIN1, DMRT2, HPF1, RTN4IP1, CEP120, PRMT9, NOSIP, NR2E1, STON1, HOXC12, SIRT6, SCO1, FKSG62, ZNHIT2, ADAT1, CLNK, YBX3, ZNF132, ZNF28, CCDC22, PPM1N, NOL9, TSPAN18, SLC35E4,
GPN3, LIN7A, KRABD3, CYP51A1, PCDHGA9, N4BP3, HNRNPD, PTS, RGS17, TPRG1L, IL13, TRAV38-2DV8, MARK3, POU3F3, SYF2, TERF1, ZNF182, TTLL1, TNIK, OSCP1, CMKLR2, UNC5B, PEX14, JAKMIP2, CDKN2A,
PRKCE, ECSIT, PLAUR, RPS11, CD52, CREB3L3, ACAA2, PSMB7, MIXL1, FLT1, FGF12, TNFRSF18, SDHC, COL21A1, THEM5, ABCG2, CREB3L2, SREBF1, CCDC178, UPP1, SCAF8, BLOC1S2, LZIC, TSPAN13, LSM5,
ZNF521, CITED4, DUSP19, SLFN12L, SMARCAL1, COA4, PEPD, FBXO7, RANBP6, TM6SF2, CRACR2B, SLC5A9, FIGN, RAD51C, SDK2, CDIN1, DHX34, PGRMC1, MTMR4, ZNF155, SMARCE1, IGSF9B, TRIM41, APAF1, LILRA1,
LTA4H, ACP3, TJP2, GSX1, CPLANE1, CDK16, IGLJ5, DCLK1, ANKRD28, FAM204A, TGFBR3L, DHFR2, MAP3K13, PCLO, ITGAM, ASXL1, DEUP1, PTTG1, GPR4, ARHGAP28, SNPH, TCAF2C, GINM1, DCUN1D3, CDK5R1,
GPR158, PUF60, CCDC85B, SLC2A10, ZNF263, SPAST, LILRA4, KLHL20, LRRFIP2, TBL1XR1, GAL3ST1, FKBP4, HS1BP3, FZD8, TMEM38B, RASGRP3, CYB5R5, RNASEH1, CCDC78, HDHD3, SLC30A4, MLPH, ELP2, CD79A, SHMT2,
POMK, BCAP31, SNRPA, SMIM19, PPP3CC, NRN1, ARB2A, TMEM127, FKBP14, TTC7A, SMC5, RRP8, C11orf71, PNPLA3, SSX2IP, FBXO43, RNF139, ZSCAN30, NTAQ1, RAB26, PCBP4, ACO2, B3GNT8, FKSG49, JOSD2,
GLYATL2, SUMF2, PLXNA1, GPX2, ZDHHC13, PARM1, DDOST, SLC39A11, ADPRH, PI4KA, ANKS6, XKR7, ELP6, ACP1, CBLL1, TRAPPC12, GIMAP5, TMEM186, FNDC4, CHAF1A, PSMA4, COL4A2, PLEKHA5, SPAG17, EFHD2,
WHR1, SLC68A1, TAS1R1, CEP112, LCMT2, CT45A1, PHB2, PCCB, LOXL3, C11orf87, ETV3L, PLPBP, SHISA9, CFAP91, TMT1A, CXCL17, SLC60A2, FTSJ3, KLF16, FRAS1, TGFBR3, RDH13, ZYG11B, GALNT17, APOBEC3D,
CIMAP3, LYPD5, MRAS, ZNF324B, FYN, GRAMD2B, LIN52, LRWD1, CEP57L1, ZDHHC1, SGTB, BTBD1, GMNC, EGLN3, COMMD2, RLF, CCNQ, SMIM29, STX3, ABCG5, PPRC1, GPR132, P4HA3, C1orf56, CASTOR2,
SANBR, ZNF627, CRLS1, TSGA10IP, PGM5, HAUS5, RIPPLY3, EGFL8, FAM117B, FBXL22, SMC1B, SLC25A24, ARMC7, OGFOD2, TPBG, ADAM28, ERCC5, ADH4, PANX1, LRP5, SCTR, ZBED4, SAYSD1, MESP1, RIN1,
PBK, NUDT15, ATP2C1, VEGFA, TRIM58, TPO, NOS2, EGLN2, CPA4, PDGFA, CCDC107, NME3, KCTD13, TRAJ59, CDT1, SUSD6, TLX2, ZNF326, ZC3H14, ADGRD1, ACBD5, NINJ2, PTX3, ATP5MF, IFI44L,
TG, TUBA8, LRRC2, MORF4L1, HCFC2, ZFP1, RND2, UBOX5, TMEM114, OSBPL5, GIMAP6, SHISAL2A, IL18, PLEKHA3, CNDP2, VDR, ZNF707, FCF1, SMIM7, KMT5A, DCTPP1, STXBP3, ERLEC1, ACTA2, ATXN10,
TOMM22, LOC400499, SLC10A5, IGF1R, TTLL12, PDIA6, RPLP2, INTS15, TERF2, POMT2, EIF2A, PIGBOS1, ACOT1, BET1, NPEPL1, DYNLT1, PPCDC, IL36R, ZNF37A, MAP4K3, NKIRAS1, TNFRSF25, ECPAS, SERPINE2, MAPK8,
AARD, BIRC2, CDKN1A, NCOA2, MT3, RGCC, MCUB, DPP8, TCF15, EVL, TACO1, CCM2L, NARF, PRDM12, ATP6V0C, SPRED3, SAMD8, SLC35B1, POTEF, MAT1A, NPR2, BTN3A1, RAB40B, RBX1, BMAL2,
EFEMP1, DHX29, HMCN1, TRAPPC6A, SEC11A, FEV, RBM3, MEF2D, MZT2B, ARHGEF6, EPS8L3, STARD5, ESPN, ADAM11, KY, MAN2A2, PLXDC2, KCNIP1, SUFU, RAB2A, THAP5, SLC27A1, TIGD6, ABHD14A-ACY1, GNG3,
ENOPH1, PDE11A, RGS9BP, STRIP2, TCF25, SNTG1, FARSA, CAPN15, BTNL8, NGDN, HPGD, GJA9, HS3ST4, EIF2S3B, WASHC5, KLK4, HOXA7, POLR2F, SSR4, UTS2B, DNAL4, DENND1B, PGAP1, ST6GALNAC2, TSPYL1,
ALAD, PCSK1, SLC39A10, C1QTNF1, HAUS3, TOMM40, XPO7, BTF3L4, CISH, MAN1B1, RASSF10, INTU, HOXC10, OTOA, PIP4P2, ANKRD20A2P, ZNF696, NDST2, GJC1, CCDC66, AMER3, YDJC, KIF23, ZKSCAN3, APOM,
GPR153, ANKRD23, FRAT2, RFK, UNC13A, MUC19, SIRT5, VPS18, GMEB2, DFFA, CPZ, MRPS2, WBP2, VGLL2, SUSD5, PHYHD1, RGS20, NUDT1, ZPBP2, ABCB8, PRRC1, TMEM141, CFAP251, TMEM208, PFKP,
YPEL3, ZC3H10, PSMC1, GAS7, REC8, VIPR2, ZFR2, WNT10B, RNF121, SLC35F6, MRPS10, PFN3, TMEM225B, TMEM167A, STRADA, KIAA1217, ITLN1, SS18L2, SERPINF2, MPLKIP, KIAA0319L, SKAP2, OTUD3, ARRB1, QARS1,
SPRR4, RAB35, PIGZ, NKX3-2, MSL3, CNOT11, CPD, SLC18A3, LUC7L2, THAP12, AKAP9, PABIR3, RNF122, SCAF11, PSMB10, RBP3, ARHGAP11B, HOXA1, BACH1, KSR1, SHH, SMG6, ELMOD3, GPR6, TBC1D23,
PCDHA3, APOE, ADIPOQ, BTBD2, RGS11, TRIM62, OSBP2, KCNS2, TDRD7, ISCU, CECR2, MON1B, LDHC, UPF2, NUSAP1, TMEM229B, CCDC28A-AS1, ARID1B, TENT4A, ARV1, GLDN, OPHN1, CTTNBP2, VPS8, GRK2,
RNF32, FAM20C, CPLX3, GADD45B, CD300LG, TNFAIP3, AHNAK, HEYL, RBM15B, BLTP3A, BRINP2, VEGFC, AP1G1, NCAPH, MRPS16, EVC2, ATP13A4, MMP25, KDM8, SF1, OPA1, HDAC8, MDM4, BCL6, TTC22,
FAM193B, CSNK2A1, ZNF501, BPTF, CREM, MCM10, CASP9, LEFTY2, CEP19, SART3, SNRPB, TRMT112, PSTPIP1, TFCP2L1, POM121C, HRH3, LPCAT4, ZFP69, DRD4, GTF3C1, ADAM29, ZGLP1, ZNF513, CDH26, NCOA7,
HSPB1, ALOX15, SLC5A1, GARS1, UGT1A8, HTRA3, RACGAP1, PGP, SWSAP1, LTC4S, DTX3, ACY1, DYNLL2, NUP42, HELB, PCYT2, PEDS1, BBS12, DNAJC12, SEMA3F, ZNF321P, ANKRD50, PLSCR4, MAN2A1, SHISA7
